GO term: MAP kinase activity
Species: Caenorhabditis elegans
Database: Gene Ontology annotations
Description: Catalysis of the reaction: protein + ATP = protein phosphate + ADP. This reaction is the phosphorylation of proteins. Mitogen-activated protein kinase; a family of protein kinases that perform a crucial step in relaying signals from the plasma membrane to the nucleus. They are activated by a wide range of proliferation- or differentiation-inducing signals; activation is strong with agonists such as polypeptide growth factors and tumor-promoting phorbol esters, but weak (in most cell backgrounds) by stress stimuli.
Identifier: GO:0004707
Synonyms: ERK1; mitogen activated kinase activity
Parent terms: is a protein serine/threonine kinase activity
Child terms with annotated genes: JUN kinase activity (5)
Aspect: molecular function
Evidence codes: IDA direct assay; IEA electronic annotation; ISS sequence or structural similarity

Genes annotated directly (3):
- dyf-5 (Serine/threonine-protein kinase dyf-5): enables, ISS PMID:17420466
- pmk-2 (Mitogen-activated protein kinase pmk-2;mitogen-activated protein kinase): enables, IDA PMID:11703092; IEA
- pmk-1 (Mitogen-activated protein kinase pmk-1): enables, IDA PMID:11703092; IDA PMID:16166371; IDA (has input atf-7; directly positively regulates DNA-binding transcription factor activity, RNA polymerase II-specific) PMID:20369020; IEA

Genes annotated directly: enables, IEA (10):
jnk-1, lit-1, sma-5, F09C12.2, mapk-15, mpk-1, pmk-3, kgb-1, kgb-2, mpk-2

Further genes annotated to more specific terms (2):
- C49C3.10 (Protein kinase domain-containing protein)
- Y51B9A.9 (Protein kinase domain-containing protein)
